PTBP3
Homo sapiens, Harmonizome dataset Pathway Commons Protein-Protein Interactions

polypyrimidine tract binding protein 3. The protein encoded by this gene binds RNA and is a regulator of cell differentiation. The encoded protein preferentially binds to poly(G) and poly(U) sequences in vitro. Several transcript variants encoding different isoforms have been found for this gene. [provided by RefSeq, Oct 2011] (NCBI Entrez Gene Database, 9991)

Link: http://www.ncbi.nlm.nih.gov/gene/9991
Set type: interacting protein
Association: protein-protein associations from low-throughput or high-throughput protein-protein interaction data
Measurement: association by data aggregation

Genes (1080):
S100A10, NOL8, SRP68, PRPF3, POLR2D, SENP3, SUPT16H, RFC3, NOTCH1, CAMSAP2, UBN1, MED8, GTPBP1, GNAS, EHD4, SF3B4, RUVBL1, RBM15, MRE11, UPF2, RPL26L1, WDR48, CAPRIN1, AP3B1, MED12,
SEH1L, RBM22, MARK2, POLR2E, DHX9, NOA1, GTPBP10, RPS2, ACTB, CLINT1, HNRNPH3, MRPS14, YLPM1, AKAP8, SRSF5, ANAPC10, ASPH, U2SURP, MED12L, IARS1, COL1A1, DDX39A, GATAD2A, STAU1, NENF,
TNFAIP2, RPS9, CCNT1, HMGB1, CWF19L1, ILF2, SRP19, ASCC3, INTS6, TOPBP1, CCT2, NOP53, HNRNPU, RPS15A, MRPS7, EMG1, SHMT2, SACS, MRPS9, SMC1A, MCM5, PFKP, CPSF2, INTS1, ACLY,
LAS1L, AP2M1, NAT10, RBMX, CPSF7, THRAP3, NUDT21, SPTBN1, UBA52, HSP90AA1, VIM, RPL10, RAB10, UBL4A, SNRPB2, RBMS1, H1-3, RBM14, PRPF8, HSPA6, TUBB4B, SNRPA, HIKESHI, MYH9, CFL1,
DOCK8, NRG1, SERPINE1, EIF3M, MTA2, LMO7, TCP1, BUD23, KHSRP, GRSF1, AFG2A, SNRPE, EIF3F, PFKM, U2AF2, TNRC6C, RPL26, YKT6, PSMC6, PARVB, ATXN2L, ARHGEF2, KDM1A, CDC16, FERMT1,
ROCK2, GSTP1, CRYBG1, RPS4Y2, PICALM, ELAVL1, GEMIN6, HNRNPA0, HBS1L, PCNT, CROCC, SUPT5H, RBM42, RPS23, NEFM, EIF4H, POLR2A, RPL7A, LRPPRC, SCN3A, STAT3, TDRD5, MRPS18C, NPM1, PRKDC,
MAD1L1, EIF2AK2, MATR3, CDK17, KNL1, ECT2, PSPC1, XRCC6, GSDME, CDC23, UBE2N, PRC1, CCT8, NARS1, RUVBL2, MRPL11, TRRAP, H1-4, CSTF1, LDHB, TXN, XAB2, BRD7, TLN2, NSF,
VPS51, TSLIG3A, COPB1, RPRD1A, PRRC2C, SF3B1, PUF60, XRCC5, YTHDF3, RBM39, TPM3, FXR1, HEY1, CCT7, FANCI, PNO1, HNRNPH1, SNRPA1, HSPA1B, MED1, H1-10, TUBA4A, NONO, CSNK1E, CHD8,
NFKB2, SNX2, KANSL1, CAPG, CCT3, RPL35A, BRD8, NOP9, MAGEE2, EXOC4, BMI1, FAF1, NF1, NCAPD2, ACTR2, GEMIN5, HOXA9, BCLAF1, YBX1, SRP14, MTDH, NELFB, RTCB, SPATS2L, RTCA,
NSUN2, MAP4, AHNAK, SF3A3, CDC20, NIPBL, MYO15B, SEPTIN7, ORC3, FIS1, SRP72, TANC2, AP2B1, AURKB, RPL30, RPS7, COL17A1, CUL1, PRPF31, CDC27, POLR3C, DDX19B, RFC2, ANAPC7, RBBP7,
TRMT61A, HNRNPLL, WDR33, DIDO1, RNMT, SFI1, NELFE, PRCC, SOX15, UBE2S, RAB1A, GOLGB1, SRRT, EPS8L2, SRP54, EML4, AIMP1, RPS4X, HNRNPD, HERC1, DNAJC9, PSMC4, PSMD3, HOXC9, RAN,
EIF4G2, ABCF1, TUBG1, HSPA5, UMPS, RNF17, PUM1, ATP5F1C, OTUD4, WDR6, XRCC1, HSPA8, DCTN2, TMEM214, RPL15, NSRP1, SYMPK, PPIL1, PES1, BRD2, VPS33A, ARHGEF1, TWF1, LAGE3, EIF4G1,
PIMREG, CDK2, DMAP1, POLD1, MRPS35, CCDC59, CDC42, COPG1, SF3A2, DNM1L, TF, TRIM29, API5, STIP1, GCN1, NBN, ARFIP1, RPL24, DDB2, POLR3A, TSLIG3B, RBM12, LLGL2, PPM1D, AP1B1,
SNAP29, PDCD7, ALYREF, DDX42, GFAP, TRIM33, RASAL3, MELK, CSNK1D, RPL21, ZFP91, CSTF2, CCT5, EPB41, HLTF, ALKBH5, COPS5, BBS9, SMARCE1, MRPS2, LRRC59, TRMT2A, ASH2L, HNRNPF, DDX3X,
SFPQ, CWC15, ITPK1, TUBGCP2, SMN2, SIN3A, NARF, USO1, PRPF19, RPL13, CLASP2, CKAP4, RPS21, YBX3, THAP1, HIC2, EIF4A1, MYL6, TIAL1, BID, RARS1, UBAP2L, WDR18, RBM17, RFX5,
EIF4A2, TNPO1, PSMC2, CCDC77, ARL1, IK, TMOD3, ZRANB2, AP2A1, SEC24B, HAUS7, SLIRP, IPO5, NCOR1, ABL1, NUDC, RBBP4, NOP16, CDC14A, FAM110B, SKA3, NACC1, BUB3, NUSAP1, LLPH,
IER3IP1, ENKD1, KIF2C, TOX4, PNPLA6, NUP93, COX5B, RPL32, MRPS31, TNPO2, DES, UNC45A, PPIG, DYNC1LI1, PCBP1, ZNF768, MED16, ERCC6L, ANAPC1, PAK4, EIF3G, RPP30, ASCC2, ADGRV1, ACTR1A,
DDX3Y, EWSR1, LARP4B, VPS36, CNOT3, APC, RBM19, NUP155, XIRP1, SMC2, HADHA, MAP2K4, CPT1A, HIP1R, LRRC1, DDX28, POLG, TRIM28, DYNC1H1, RBFOX2, DIS3, H1-5, DIAPH3, DDX18, FEN1,
HSP90B1, TUBA1C, MAZ, CPSF3, CSDE1, PRPF6, DDX21, IPO7, DDX55, PTBP1, CALU, TMEM109, RPS28, NUP50, PPP2R1A, KHDRBS1, MKI67, RBM7, CEP55, TXN2, RTRAF, EEF1A1, DOCK5, PSMD13, EIF2S2,
SYNCRIP, SEC16A, ESS2, RNPC3, EIF5B, SNX12, ASF1A, RAVER1, SMARCC2, EIF3D, ANXA11, RFC1, TRA2B, ANLN, LARP1, RPS27, HNRNPA1, HNRNPDL, CCT4, PUS7, LRWD1, PUS7L, DDX41, POLR2H, BANF1,
EHD1, SCAF11, DDX17, RPS6KB2, RPL11, RFC4, EPB41L3, DECR2, KIF4A, VPS33B, CHD1L, NUF2, SMARCD1, RPS12, HNRNPAB, CELF2, RFX1, CDC42EP1, DNAJA2, RPS10, SRRM1, C19orf53, GRIA4, ZNF787, MSH2,
EIF3H, SMC3, RPS24, CNBP, FIP1L1, RPL5, YTHDF2, NUCLEOLIN, ILF3, SEC24C, LARS1, SRSF3, RAD50, GTF3C2, COPB2, CPSF1, LSM6, RFC5, AIMP2, USP24, BCAS2, PRMT1, GNB3, TPR, SF3B5,
DYNC1LI2, MZT2B, EPRS1, ZCCHC8, MTHFD1, SCAF8, RPL23A, PNN, COLGALT1, PHGDH, RBM27, TSLIG2, CUL2, CDK9, TRIP11, CAVIN3, MED4, A1CF, EIF4B, SMC4, ELP1, RARS2, SMARCC1, TFAM, RPS25,
NAA38, CKAP5, FBL, YIPF1, PKP3, BRD4, RPS3A, DHX8, PSMC5, MARK3, EIF4A3, FYTTD1, POP1, SF3A1, RPL8, PPP1CA, TMTC2, SUPT4H1, SNRNP35, CIRBP, CHAF1A, CPSF6, TUBB, OGT, CTNNB1,
HSD17B4, RPS6KA4, PCMTD2, CHERP, CDKN2AIP, ERI2, RPS11, MCM3, PABPN1, MYL12A, TP53, RPL3, NIBAN2, HSPA9, RBM3, HNRNPUL1, DNM2, EIF3L, KLHL40, ANXA7, TERF2, CSE1L, ASF1B, DNAJA1, VAT1,
SRSF11, LSM12, RBBP5, FRG1, KCNAB1, UBA5, G3BP1, USP10, TPX2, CHTF18, DRG1, SNRNP48, SYNE1, EIF3E, PLS3, LIG3, MOGS, RAD18, BYSL, SNRPD2, PABPC1, DSP, PPIH, IFI16, SRPRB,
MRPS18B, UBC, UCHL5, MRPS12, PECR, RALY, RBM4, EIF3B, PCBP2, TRMT6, RAMAC, HDAC2, MRPS28, POLDIP3, IQGAP3, TUBA1A, RPL38, CCNB1, XRN2, EIF2D, SUB1, SNRPD1, SNRNP200, CSNK1A1, BAZ1A,
PELO, RCBTB1, ATAD3A, POLRMT, DAP3, HELLS, LMNA, ARGLU1, NXF1, PRRC2A, MRPS23, RPS8, KARS1, RECQL, CHEK1, ZC3HAV1, SSBP1, SNRNP70, C1orf35, HDAC1, EPPK1, BUB1, RER1, EHMT1, TUBGCP4,
U2AF1, RPL23, EXOC7, DDX23, SREK1, FHOD1, SCYL2, IQCB1, RPL35, EIF3I, MED30, EFTUD2, PEG3, EXOC5, LENG1, RPLP2, DDX19A, CFAP410, IGF2BP1, MTHFD1L, HNRNPL, ERAL1, ZBTB7C, AXIN1, ETF1,
PSMD12, RAE1, PHF3, COPG2, BET1, MGME1, LRRFIP2, SMARCB1, RPS13, RNF130, GTF2B, LIMS1, RPL18, FLYWCH1, PSMC1, MAGOH, ORC2, LSM1, ZC3H4, KPNA2, PSMC3, ZC3HC1, EDC4, MTREX, PLEC,
DIAPH1, LSM14A, C1QBP, PRP4K, TRUB1, TRIM21, FANCD2, NCAPH, CAMSAP3, RAB23, AQR, ANAPC2, CDH2, HNRNPC, PPFIA1, GSK3B, CTPS1, FASN, POLR3E, THOC2, PSTPIP2, SERBP1, SRP9, MPO, IGF2BP2,
HNRNPA3, TEX15, FUS, POLR2C, YEATS4, FUBP3, GIPC1, SRSF4, SRSF7, RPS18, CNOT1, GULP1, EIF2S1, TRIP13, GTF3C5, SRSF2, CNOT12, POLD2, NUFIP2, LSM4, UBE2M, TSG101, RCOR1, TUBGCP3, EIF3A,
MAP1S, CCAR1, GTF2I, SACK1H, PARP1, INTS3, RPS14, RPL19, UHRF1, BZW1, QARS, MYBBP1A, EEF1E1, MPP2, RPS19BP1, TMEM33, PARVA, CNOT10, GPS2, SEC23A, ERH, PUS1, UPF1, RANGAP1, RPS17,
EIF2S3, ADNP, MCM4, LDHA, ELF2, TAF5L, MAP2K7, LSM3, MDN1, SSB, MACF1, ARCN1, DARS1, RPS15, MAP7, USP39, SNRNP40, RPS26, ETV6, DDX1, POLR1A, MAP7D2, GNL3L, DAZAP1, FGFBP1,
PTCD3, HDLBP, KIF2A, SNAPC4, PTBP2, KCTD12, SSRP1, SEPTIN9, GAPDH, HSPD1, HNRNPUL2, SPEN, LENG9, HNRNPA2B1, NOB1, FTSJ1, TRIM25, DYNLL2, ABCF3, MSX1, HMGB3, BUD31, TBL1XR1, AUH, PLOD3,
SND1, KLF16, FAM120A, IGF2BP3, KPNB1, BUB1B, LSM7, XPO5, KIF11, DHX16, HMGB2, CAD, RPS29, SRSF6, CTNNA1, RPL6, PDLIM7, RAB8B, SMARCAL1, RBM45, HOXB9, WDR41, HMMR, CDC5L, BTAF1,
POLR1G, SF3B3, TENT4A, HNRNPR, RPSA, PSMD11, SRSF1, ENAH, DDB1, RABAC1, SACK1D, IQGAP1, EXOSC4, PSMD1, RPL22, PABPC4, CTNND1, SUGP2, RANBP2, HNRNPM, LRRC40, RNF32-DT, SUMO2, RXRB, CSTF3,
EXOSC10, PATL1, SMARCA5, PDCD6, EXOC2, KCNAB2, OXSR1, NSUN5, HPSE, ANXA2, CDC73, TMED10, STRAP, MRPS34, PLK1, PPP1R10, PRPF4, DDX47, H4C6, RPL36A, CAPZA1, SUMO1, SHC1, EHHADH, PCM1,
RACGAP1, MTA3, SMCHD1, CAMK2G, POLD3, SHROOM3, VIPAS39, MRPS27, EIF2B4, POLR1C, KIFC1, DDX6, GTSE1, RPL37, H1-2, TIA1, XPC, APP, TCF20, YWHAE, HSP90AB1, DBR1, GTPBP4, COA5, RB1CC1,
HADHB, FLII, SETX, KIF21A, ERCC1, SUGT1, DDX39B, ARHGEF17, TRMT112, RPL27A, HSPB1, CLASP1, RPLP0, SCRIB, FASTKD2, STK24, CELF1, NUP107, MSANTD4, SNRPD3, INTS8, TAF15, PLRG1, IPO9, CARD10,
LSM2, MVP, MYH10, LAD1, STAB1, SF3B2, WRNIP1, NDC80, EIF3C, POLR2B, GMPS, HIRA, TLN1, EIF3K, MARCKS, ZNF638, FUBP1, RPL31, EXOSC5, RPS3, SPTAN1, XPO1, DTYMK, SLC1A3, ARID1A,
RPL4, NACA, TIMM44, G3BP2, SRI, RRP12, RIF1, HSPA12A, MSH6, RPL17, TRMT1L, TMPO, BCL7C, SNW1, PSMD2, DDX5, HUWE1, MYH2, MARS1, SGPL1, YWHAH, HOXC8, MAP2, HNRNPK, ARL8B,
TFCP2, RPS6, CALD1, PHF5A, SNX3, LARP4, ACTL6A, STAG2, DEPDC7, DHX15, SSUH2, RBM26, COPA, BACH1, CCT6A, PKN2, RAC3, CAVIN1, SMARCAD1, POLR3D, GEMIN4, PEG10, FMR1, SART1, RRP36,
RBM10, DDX56, ZMAT5, TRAP1, TARDBP
